developmental and epileptic encephalopathy 117
Saccharomyces cerevisiae S288C, Alliance of Genome Resources disease annotations

A developmental and epileptic encephalopathy that is characterized by global developmental delay, hypotonia, delayed walking or inability to walk, and variably impaired intellectual development with poor or absent speech and that has material basis in heterozygous mutation in the SNAP25 gene on chromosome 20p11.

Identifier: DOID:0110683
Synonyms: CMS18; congenital myasthenic syndrome 18; congenital myasthenic syndrome 18 with intellectual disability and ataxia; DEE117
Parent terms: is a autosomal dominant disease; is a physical disorder; is a developmental and epileptic encephalopathy; is a congenital myasthenic syndrome
Evidence codes: IEA electronic annotation

Associated genes (1):
- SPO20 (Spo20p): implicated via orthology, IEA based on SNAP25 (Hsa)
